Disease: giant axonal neuropathy 2
Species: Homo sapiens
Database: Alliance of Genome Resources disease annotations
Description: An axonal neuopathy that is characterized by distal sensory impairment, lower extremity muscle weakness and atrophy, and giant axonal swelling with neurofilament accumulation, and has material basis in autosomal dominant inheritance of heterozygous mutation in the DDB1- and CUL4-associated factor 8 (DCAF8) gene on chromosome 1q23.
Identifier: DOID:0090069
Synonyms: DCAF8-related condition; GAN2; giant axonal neuropathy 2, autosomal dominant; giant axonal neuropathy, autosomal dominant
Parent terms: is a autosomal dominant disease; is a Giant Axonal Neuropathy
Evidence codes: IAGP association of genotype and phenotype

Associated genes (1):
- DCAF8 (DDB1 and CUL4 associated factor 8): implicated, IAGP
